GO term: 2 iron, 2 sulfur cluster binding
Species: Caenorhabditis elegans
Database: Gene Ontology annotations
Description: Binding to a 2 iron, 2 sulfur (2Fe-2S) cluster; this cluster consists of two iron atoms, with two inorganic sulfur atoms found between the irons and acting as bridging ligands.
Identifier: GO:0051537
Synonyms: 2 Fe 2 S cluster binding; 2 iron, 2 sulphur cluster binding; 2Fe-2S cluster binding; diiron disulfide cluster binding; diiron disulphide cluster binding; iron-sulfur cluster 2Fe-2S binding
Parent terms: is a iron-sulfur cluster binding
Aspect: molecular function
Evidence codes: IBA biological aspect of ancestor; IEA electronic annotation; ISS sequence or structural similarity

Genes annotated directly (4):
- cisd-1 (CDGSH iron-sulfur domain-containing protein 2 homologue;Iron-binding zinc finger CDGSH type domain-containing protein): enables, IEA; IBA
- cisd-3.1 (Iron-binding zinc finger CDGSH type domain-containing protein): enables, IEA; IBA
- sdhb-1 (Succinate dehydrogenase): enables, IEA; ISS
- cisd-3.2 (Iron-binding zinc finger CDGSH type domain-containing protein): enables, IEA; IBA

Genes annotated directly: enables, IBA (4):
frh-1, Y39B6A.3, iscu-1, Y54G11A.9

Genes annotated directly: enables, IEA (9):
daf-36, F15E6.6, F20D6.11, fdx-2, gad-3, isp-1, T12D8.10, T20B12.7, xdh-1
